gga-miR-1736-3p
Gallus gallus, miRDB v6.0

Method: targets predicted by MirTarget, scored from 50 to 100; a score above 80 is most likely real

Predicted targets, score 80 to 90 (36):
ADAM23, ADAMTS6, ADD1, ADGRL2, CADNL, CBX6, CCDC148, CLDND1, COL3A1, DHCR7, ERMAP, FAM107A, FBN3, FBXO5, FER, FLVCR2, FREM2, GPAM, HDHD2, HTRA1, IDH1, PATZ1, PDGFRA, PFN2, PLA1A,
RBM38, SEPHS1, SLC35B1, SLC37A2, SNTB1, SRP19, SRSF6, ST6GAL2, TYR, VTI1A, ZNF652

Predicted targets, score 90 to 100 (25):
- RPAP1 (RNA polymerase II associated protein 1)
- LPP (LIM domain containing preferred translocation partner in lipoma)
- PEDS1 (plasmanylethanolamine desaturase 1)
- RUSC2 (RUN and SH3 domain containing 2)
- TOX2 (TOX high mobility group box family member 2)
- CLTB (clathrin light chain B)
- CDK6 (cyclin dependent kinase 6)
- MESDC2 (mesoderm development candidate 2)
- ODF2 (outer dense fiber of sperm tails 2)
- DYNLT1 (dynein light chain Tctex-type 1)
- DCLK1 (doublecortin like kinase 1)
- TLE4 (transducin like enhancer of split 4)
- KDM4B (lysine demethylase 4B)
- DYRK3 (dual specificity tyrosine phosphorylation regulated kinase 3)
- LIN54 (lin-54 DREAM MuvB core complex component)
- KBTBD2 (kelch repeat and BTB domain containing 2)
- FSTL1 (follistatin like 1)
- COL5A1 (collagen type V alpha 1 chain)
- SAMHD1 (SAM and HD domain containing deoxynucleoside triphosphate triphosphohydrolase 1)
- ROCK1 (Rho-associated, coiled-coil containing protein kinase 1)
- AGFG1 (ArfGAP with FG repeats 1)
- RBMS1 (RNA binding motif single stranded interacting protein 1)
- PPP2R5E (protein phosphatase 2 regulatory subunit B'epsilon)
- CNRIP1 (cannabinoid receptor interacting protein 1)
- CCNT2 (cyclin T2)

Transcript models since retired from RefSeq, score 80 or more (35):
- XM_004943815
- XM_004943816
- XM_015273878
- XM_015276047
- XM_015276057
- XM_015276061
- XM_015276069
- XM_015276078
- XM_015276082
- XM_015276084
- XM_015276088
- XM_015278214
- XM_015279004
- XM_015279318
- XM_015283076
- XM_015284398
- XM_015284946
- XM_015285145
- XM_015287892
- XM_015289203
- XM_015289550
- XM_015289626
- XM_015290266
- XM_015290427
- XM_015290428
- XM_015290433
- XM_015291435
- XM_015291436
- XM_015291438
- XM_015291439
- XM_015291440
- XM_015292024
- XM_015294379
- XM_015298224
- XM_417073
